Gene set: GOBP_RIBOSOME_LOCALIZATION
Species: Mus musculus
Database: MSigDB 2026.2.Mm, GO biological process
Description: ribosome localization
Exact source: GO:0033750

Members (17):
- 1700009N14Rik (RIKEN cDNA 1700009N14 gene)
- Bud23 (BUD23, rRNA methyltransferase and ribosome maturation factor)
- Eif6 (eukaryotic translation initiation factor 6)
- Lsg1 (large 60S subunit nuclear export GTPase 1)
- Ltv1 (LTV1 ribosome biogenesis factor)
- Nmd3 (NMD3 ribosome export adaptor)
- Nop9 (NOP9 nucleolar protein)
- Npm1 (nucleophosmin 1)
- Nup160 (nucleoporin 160)
- Nup88 (nucleoporin 88)
- Ran (RAN, member RAS oncogene family)
- Rasl2-9 (RAS-like, family 2, locus 9)
- Rbm10 (RNA binding motif protein 10)
- Riok2 (RIO kinase 2)
- Rps15 (ribosomal protein S15)
- Sdad1 (SDA1 domain containing 1)
- Xpo1 (exportin 1)
